kinase binding (GO:0019900)
Caenorhabditis elegans, WormEnrichr library GO Molecular Function AutoRIF

Set type: genes linked to the term through PubMed papers that mention both

Genes (53):
aak-2, atf-7, cdc-42, daf-1, daf-15, daf-16, daf-2, daf-6, dkf-1, dop-3, epg-7, fbf-2, gck-2, gld-1, grk-2, hal-3, hlh-30, hsp-70, igdb-2, ins-18, let-363, let-60, lgc-34, lgg-1, lig-4,
lin-12, lin-45, lit-1, lrk-1, mbk-2, mex-5, mex-6, mlt-2, mlt-3, mlt-4, mpk-1, mrp-1, nca-2, nekl-2, nekl-3, nsy-1, oxi-1, pdr-1, pmk-1, pos-1, rab-5, sbp-1, sek-1, sid-3, skn-1,
snx-1, unc-77, wago-4
